Organism: Mus musculus
Source: Gene Ontology annotations
Aspect: molecular function
Evidence codes: IBA biological aspect of ancestor; IEA electronic annotation; ISO sequence orthology; ISS sequence or structural similarity

Genes annotated directly (8):
- Dhtkd1 (dehydrogenase E1 and transketolase domain containing 1): enables, IEA
- Hacl1 (2-hydroxyacyl-CoA lyase 1): enables, IEA; ISS; IBA; ISO
- Hacl2 (2-hydroxyacyl-CoA lyase 2): enables, IEA
- Ogdh (oxoglutarate (alpha-ketoglutarate) dehydrogenase (lipoamide)): enables, IEA; ISS; ISO
- Ogdhl (oxoglutarate dehydrogenase-like): enables, IEA
- Tkt (transketolase): enables, IBA; ISO
- Tktl1 (transketolase-like 1): enables, IBA
- Tktl2 (transketolase-like 2): enables, IBA

GO term: thiamine pyrophosphate binding
Binding to thiamine pyrophosphate, the diphosphoric ester of thiamine. Acts as a coenzyme of several (de)carboxylases, transketolases, and alpha-oxoacid dehydrogenases.
Identifier: GO:0030976
Synonyms: aneurine pyrophosphate binding; cocarboxylase binding; diphosphothiamin binding; thiamin pyrophosphate binding; TPP binding
Parent terms: is a vitamin binding; is a anion binding; is a cation binding; is a quaternary ammonium group binding; is a heterocyclic compound binding; is a sulfur compound binding
